Set: abnormality of saccadic eye movements
Species: Homo sapiens
Database: Harmonizome dataset HPO Gene-Disease Associations
Description: An abnormality of eye movement characterized by impairment of fast (saccadic) eye movements. (Human Phenotype Ontology, HP_0000570)
Link: http://compbio.charite.de/hpoweb/showterm?id=HP:0000570
Set type: phenotype
Association: gene-phenotype associations by mapping disease genes to disease phenotypes
Measurement: association by data aggregation

Genes (31):
- ATP13A2 (ATPase cation transporting 13A2)
- ATXN8OS (ATXN8 opposite strand lncRNA)
- GRM1 (glutamate metabotropic receptor 1)
- NPHP1 (nephrocystin 1)
- PDYN (prodynorphin)
- FGF14 (fibroblast growth factor 14)
- ATXN8 (ataxin 8)
- FBXO7 (F-box protein 7)
- EEF2 (eukaryotic translation elongation factor 2)
- VAMP1 (vesicle associated membrane protein 1)
- DNAJC6 (DnaJ heat shock protein family (Hsp40) member C6)
- AFG3L2 (AFG3 like matrix AAA peptidase subunit 2)
- TMEM216 (transmembrane protein 216)
- MRE11 (MRE11 double strand break repair nuclease)
- APTX (aprataxin)
- PIK3R5 (phosphoinositide-3-kinase regulatory subunit 5)
- SCP2 (sterol carrier protein 2)
- ANO10 (anoctamin 10)
- ATXN7 (ataxin 7)
- INPP5E (inositol polyphosphate-5-phosphatase E)
- MFN2 (mitofusin 2)
- ATXN3 (ataxin 3)
- TPP1 (tripeptidyl peptidase 1)
- SPTBN2 (spectrin beta, non-erythrocytic 2)
- ATXN1 (ataxin 1)
- GJC2 (gap junction protein gamma 2)
- ELOVL5 (ELOVL fatty acid elongase 5)
- GBA1 (glucosylceramidase beta 1)
- ITPR1 (inositol 1,4,5-trisphosphate receptor type 1)
- NOP56 (NOP56 ribonucleoprotein)
- ATXN2 (ataxin 2)
